King-Denborough syndrome
Homo sapiens, GenCC gene-disease validity submissions

Identifier: MONDO:0020485

Genes (1):
- RYR1 (ryanodine receptor 1): supportive (autosomal dominant, Orphanet) PMID:18765655 PMID:21514828
